microRNA set: Biliary Atresia
Species: Homo sapiens
Database: miEAA, HMDD precursor

microRNAs (7):
- hsa-mir-21
- hsa-mir-29c
- hsa-mir-29b-1
- hsa-mir-155
- hsa-mir-29a
- hsa-mir-200b
- hsa-mir-222
